Organism: Mus musculus
Source: miEAA, miRTarBase mature

microRNAs (16):
mmu-miR-344-3p, mmu-miR-1843a-3p, mmu-miR-3089-5p, mmu-miR-694, mmu-miR-706, mmu-miR-431-5p, mmu-miR-804, mmu-miR-10a-5p, mmu-miR-3082-5p, mmu-miR-759, mmu-miR-1195, mmu-miR-665-3p, mmu-miR-339-5p, mmu-miR-10b-5p, mmu-miR-669e-5p, mmu-miR-344c-3p

microRNA set: Slc6a20b
